Gene list: vesicle coat
Species: Homo sapiens
Database: Harmonizome dataset GO Cellular Component Annotations 2025
Description: A membrane coat found on a coated vesicle. (Gene Ontology, GO_0030120)
Link: http://amigo.geneontology.org/amigo/term/GO:0030120
Set type: cellular component
Association: gene-cellular component associations from curated gene annotations
Measurement: association by literature curation

Genes (38):
- ARCN1 (archain 1 coat protein complex I subunit delta)
- CIDEB (cell death inducing DFFA like effector b)
- CLINT1 (clathrin interactor 1)
- CLTA (clathrin light chain A)
- CLTB (clathrin light chain B)
- COPA (coat protein complex I subunit alpha)
- COPB1 (coat protein complex I subunit beta 1)
- COPB2 (coat protein complex I subunit beta 2)
- COPE (coat protein complex I subunit epsilon)
- COPG1 (coat protein complex I subunit gamma 1)
- COPG2 (coat protein complex I subunit gamma 2)
- COPZ1 (coat protein complex I subunit zeta 1)
- COPZ2 (coat protein complex I subunit zeta 2)
- DIPK2A (divergent protein kinase domain 2A)
- ENTHD1 (ENTH domain containing 1)
- EPN1 (epsin 1)
- EPN2 (epsin 2)
- EPN3 (epsin 3)
- KLHL12 (kelch like family member 12)
- MYCBPAP (MYCBP associated protein)
- NECAP1 (NECAP endocytosis associated 1)
- NECAP2 (NECAP endocytosis associated 2)
- PDCD6 (programmed cell death 6)
- PEF1 (penta-EF-hand domain containing 1)
- SAR1A (secretion associated Ras related GTPase 1A)
- SAR1B (secretion associated Ras related GTPase 1B)
- SCYL1 (SCY1 like pseudokinase 1)
- SEC13 (SEC13 homolog, nuclear pore and COPII component)
- SEC23A (SEC23 homolog A, COPII component)
- SEC23B (SEC23 homolog B, COPII component)
- SEC24A (SEC24 homolog A, COPII component)
- SEC24B (SEC24 homolog B, COPII component)
- SEC24C (SEC24 homolog C, COPII component)
- SEC24D (SEC24 homolog D, COPII component)
- SEC31A (SEC31 homolog A, COPII component)
- SEC31B (SEC31 homolog B, COPII component)
- TMED3 (transmembrane p24 trafficking protein 3)
- TMED7 (transmembrane p24 trafficking protein 7)
